GO term: ventral midline determination
Species: Mus musculus
Database: Gene Ontology annotations
Description: The regionalization process in which the area where the ventral midline will form is specified.
Identifier: GO:0007371
Parent terms: is a regionalization; part of ventral midline development
Aspect: biological process
Evidence codes: IMP mutant phenotype

Genes annotated directly (1):
- Smo (smoothened, frizzled class receptor): involved in, IMP PMID:11517919
